Organism: Bos taurus
Source: Gene Ontology annotations
Aspect: biological process
Evidence codes: ISS sequence or structural similarity

Genes annotated directly (1):
- APOD (apolipoprotein D): involved in, ISS

GO term: negative regulation of lipoprotein lipid oxidation
Any process that decreases the rate, frequency or extent of lipoprotein lipid oxidation. Lipoprotein lipid oxidation is the modification of a lipoprotein by oxidation of the lipid group.
Identifier: GO:0060588
Parent terms: is a negative regulation of lipoprotein oxidation; is a negative regulation of lipid metabolic process; is a regulation of lipoprotein lipid oxidation
Regulates: negatively regulates lipoprotein lipid oxidation
